GO term: oxytocin receptor activity
Species: Mus musculus
Database: Gene Ontology annotations
Description: Combining with oxytocin to initiate a change in cell activity.
Identifier: GO:0004990
Parent terms: is a G protein-coupled peptide receptor activity
Aspect: molecular function
Evidence codes: IBA biological aspect of ancestor; IDA direct assay; IEA electronic annotation; ISO sequence orthology

Genes annotated directly (1):
- Oxtr (oxytocin receptor): enables, IDA (part of female mating behavior) PMID:25303526; IDA (part of regulation of synaptic plasticity; part of maternal behavior) PMID:25874674; IDA PMID:38267576; IDA (part of regulation of synaptic plasticity; part of maternal behavior) PMID:40934325; 3 more
